Organism: Homo sapiens
Source: Harmonizome dataset TISSUES Text-mining Tissue Protein Expression Evidence Scores
Set type: tissue
Association: protein-tissue associations from automated text-mining of biomedical literature
Measurement: association by text-mining

Genes (70):
- ABCB1 (ATP binding cassette subfamily B member 1)
- ABCC3 (ATP binding cassette subfamily C member 3)
- OCLN (occludin)
- MRPS7 (mitochondrial ribosomal protein S7)
- CLDN5 (claudin 5)
- BEND3 (BEN domain containing 3)
- ICAM1 (intercellular adhesion molecule 1)
- TJP1 (tight junction protein 1)
- ABCG2 (ATP binding cassette subfamily G member 2 (JR blood group))
- GRAP (GRB2 related adaptor protein)
- PKIA (cAMP-dependent protein kinase inhibitor alpha)
- TJP2 (tight junction protein 2)
- VCAM1 (vascular cell adhesion molecule 1)
- RB1CC1 (RB1 inducible coiled-coil 1)
- CLN5 (CLN5 lysosomal BMP synthase)
- CLDN1 (claudin 1)
- SLC5A6 (solute carrier family 5 member 6)
- CLDN7 (claudin 7)
- ABCC4 (ATP binding cassette subfamily C member 4 (PEL blood group))
- F8 (coagulation factor VIII)
- TNF (tumor necrosis factor)
- IL1B (interleukin 1 beta)
- SULT1A1 (sulfotransferase family 1A member 1)
- IRGM (immunity related GTPase M)
- SELE (selectin E)
- C1QB (complement C1q B chain)
- CXCL12 (C-X-C motif chemokine ligand 12)
- TRPS1 (transcriptional repressor GATA binding 1)
- FABP5 (fatty acid binding protein 5)
- POLK (DNA polymerase kappa)
- DNAH8 (dynein axonemal heavy chain 8)
- PNP (purine nucleoside phosphorylase)
- LAP3 (leucine aminopeptidase 3)
- INS (insulin)
- IL15 (interleukin 15)
- SLC27A1 (solute carrier family 27 member 1)
- SLC2A1 (solute carrier family 2 member 1)
- ALB (albumin)
- ALPG (alkaline phosphatase, germ cell)
- ALPL (alkaline phosphatase, biomineralization associated)
- ALPP (alkaline phosphatase, placental)
- CADM1 (cell adhesion molecule 1)
- ABCB10 (ATP binding cassette subfamily B member 10)
- CD36 (CD36 molecule (CD36 blood group))
- INSR (insulin receptor)
- TF (transferrin)
- DPAGT1 (dolichyl-phosphate N-acetylglucosaminephosphotransferase 1)
- THBS2 (thrombospondin 2)
- CCL3 (C-C motif chemokine ligand 3)
- THOP1 (thimet oligopeptidase 1)
- SULT1A4 (sulfotransferase family 1A member 4)
- NR1I3 (nuclear receptor subfamily 1 group I member 3)
- SLC16A1 (solute carrier family 16 member 1)
- GCDH (glutaryl-CoA dehydrogenase)
- HLA-DQA1 (major histocompatibility complex, class II, DQ alpha 1)
- TOB1 (transducer of ERBB2, 1)
- PTK2B (protein tyrosine kinase 2 beta)
- BDKRB2 (bradykinin receptor B2)
- ANXA7 (annexin A7)
- NRCAM (neuronal cell adhesion molecule)
- TAP1 (transporter 1, ATP binding cassette subfamily B member)
- LIFR (LIF receptor subunit alpha)
- C1R (complement C1r)
- SLC1A5 (solute carrier family 1 member 5)
- NDUFAB1 (NADH:ubiquinone oxidoreductase subunit AB1)
- CD4 (CD4 molecule)
- C1S (complement C1s)
- AZU1 (azurocidin 1)
- PREP (prolyl endopeptidase)
- CDA (cytidine deaminase)

Gene set: brain microvessel endothelial cell
